Organism: Homo sapiens
Source: Harmonizome dataset GeneRIF Biological Term Annotations
Set type: biological term
Association: gene-biological term associations from literature-supported statements describing functions of genes
Measurement: association by literature curation

Genes (50):
- NLRP3 (NLR family pyrin domain containing 3)
- MLANA (melan-A)
- DICER1 (dicer 1, ribonuclease III)
- PRKACA (protein kinase cAMP-activated catalytic subunit alpha)
- PRKACB (protein kinase cAMP-activated catalytic subunit beta)
- HSP90AB1 (heat shock protein 90 alpha family class B member 1)
- FOXP3 (forkhead box P3)
- MC1R (melanocortin 1 receptor)
- TYR (tyrosinase)
- CSF1R (colony stimulating factor 1 receptor)
- HSPA5 (heat shock protein family A (Hsp70) member 5)
- MAP3K10 (mitogen-activated protein kinase kinase kinase 10)
- GHRL (ghrelin and obestatin prepropeptide)
- SLC16A1 (solute carrier family 16 member 1)
- CFH (complement factor H)
- MMP1 (matrix metallopeptidase 1)
- MIR125B1 (microRNA 125b-1)
- MCOLN1 (mucolipin TRP cation channel 1)
- HRH3 (histamine receptor H3)
- PGR (progesterone receptor)
- HPCA (hippocalcin)
- ESR2 (estrogen receptor 2)
- CRB1 (crumbs cell polarity complex component 1)
- MCL1 (MCL1 apoptosis regulator, BCL2 family member)
- PDGFB (platelet derived growth factor subunit B)
- PTEN (phosphatase and tensin homolog)
- MYD88 (MYD88 innate immune signal transduction adaptor)
- CTNNB1 (catenin beta 1)
- LDHA (lactate dehydrogenase A)
- PRKACG (protein kinase cAMP-activated catalytic subunit gamma)
- GHSR (growth hormone secretagogue receptor)
- PIK3CG (phosphatidylinositol-4,5-bisphosphate 3-kinase catalytic subunit gamma)
- EDN1 (endothelin 1)
- SLC29A3 (solute carrier family 29 member 3)
- KCNJ6 (potassium inwardly rectifying channel subfamily J member 6)
- FOXO3 (forkhead box O3)
- MTOR (mechanistic target of rapamycin kinase)
- MIR330 (microRNA 330)
- PRKAR1A (protein kinase cAMP-dependent type I regulatory subunit alpha)
- HSP90AA1 (heat shock protein 90 alpha family class A member 1)
- CD163 (CD163 molecule)
- BCL2 (BCL2 apoptosis regulator)
- MMP9 (matrix metallopeptidase 9)
- SSTR1 (somatostatin receptor 1)
- NF2 (NF2, moesin-ezrin-radixin like (MERLIN) tumor suppressor)
- LGALS3 (galectin 3)
- MITF (melanocyte inducing transcription factor)
- COL1A1 (collagen type I alpha 1 chain)
- BCL2L1 (BCL2 like 1)
- CSF1 (colony stimulating factor 1)

Gene list: pigmented
